Disease: neurodevelopmental disorder with involuntary movements
Species: Saccharomyces cerevisiae S288C
Database: Alliance of Genome Resources disease annotations
Description: A movement disease characterized by delayed psychomotor development and infantile or childhood onset of hyperkinetic involuntary movements, including chorea and athetosis that has material basis in heterozygous mutation of the GNAO1 gene on chromosome 16q13.
Identifier: DOID:0112276
Synonyms: NEDIM
Parent terms: is a autosomal dominant disease; is a movement disease; is a Neurodevelopmental Disorders
Evidence codes: IEA electronic annotation

Associated genes (1):
- GPA1 (guanine nucleotide-binding protein subunit alpha): implicated via orthology, IEA based on GNAO1 (Hsa), Gnao1 (Mmu)
